# toxic substance binding

Organism: Pseudomonas aeruginosa PAO1
Source: Gene Ontology annotations
Aspect: molecular function
Evidence codes: IEA electronic annotation

Binding to a toxic substance, a poisonous substance that causes damage to biological systems.

Genes annotated directly (2):
- imm2 (pyocin-S2 immunity protein): enables, IEA
- PA0984 (colicin immunity protein): enables, IEA

Identifier: GO:0015643
Parent terms: is a binding
